Organism: Caenorhabditis elegans
Source: Alliance of Genome Resources disease annotations
Evidence codes: IEA electronic annotation

Associated genes (2):
- msi-1 (RNA-binding protein Musashi homolog 1): implicated via orthology, IEA based on HRP1 (Sce)
- sqd-1 (RRM domain-containing protein): implicated via orthology, IEA based on HNRNPDL (Hsa)

Disease: autosomal dominant limb-girdle muscular dystrophy type 3
An autosomal dominant limb-girdle muscular dystrophy that has material basis in heterozygous mutation in the HNRNPDL gene on chromosome 4q21.
Identifier: DOID:0110306
Synonyms: autosomal dominant limb-girdle muscular dystrophy type 1G; LGMD1G; muscular dystrophy limb-girdle type 1G
Parent terms: is a autosomal dominant limb-girdle muscular dystrophy
